# PD059830

Organism: Homo sapiens
Source: Probes & Drugs

Targets (6):
- CYP1A1 (cytochrome P450 family 1 subfamily A member 1): biochemical pActivity 4.48
- CYP3A4 (cytochrome P450 family 3 subfamily A member 4): biochemical pActivity 5.03
- CYP51A1 (cytochrome P450 family 51 subfamily A member 1): biochemical pActivity 5.89
- CYP2B1: biochemical pActivity 5.13
- IDO1 (indoleamine 2,3-dioxygenase 1): inhibitor; biochemical pActivity 4.32; cellular pActivity 4.5
- CYP142: biochemical pActivity 4.92
